TG(20:3n6/18:4(6Z,9Z,12Z,15Z)/20:4(8Z,11Z,14Z,17Z))
Homo sapiens, Harmonizome dataset HMDB Metabolites of Enzymes

Link: http://www.hmdb.ca/metabolites/HMDB53948
Set type: metabolite
Association: protein-metabolite associations by manual literature curation
Measurement: association by literature curation

Genes (34):
APOA1, APOA4, APOA5, APOB, APOC3, APOE, CD36, CEL, CES1, CETP, CPT1A, CPT1B, CPT2, DGAT1, DGAT2, LIPA, LIPC, LIPE, LIPF, LIPG, LPL, MGLL, MOGAT1, MOGAT2, MOGAT3,
MTTP, P4HB, PLB1, PNLIP, PNLIPRP1, PNLIPRP2, PNPLA3, PNPLA4, SLC27A1
